Organism: Danio rerio
Source: Alliance of Genome Resources disease annotations
Evidence codes: IEA electronic annotation

Associated genes (2):
- cpap (centrosome assembly and centriole elongation protein): implicated via orthology, IEA based on CPAP (Hsa), Sas-4 (Dme)
- si:ch211-140l13.3 (si:ch211-140l13.3): implicated via orthology, IEA based on Sas-4 (Dme)

Disease: primary autosomal recessive microcephaly 6
A primary autosomal recessive microcephaly that has material basis in homozygous or compound heterozygous mutation in the CENPJ gene on chromosome 13q12.
Identifier: DOID:0070290
Synonyms: MCPH6
Parent terms: is a autosomal recessive primary microcephaly
